Cirrhosis
Homo sapiens, Enrichr library DisGeNET

Set type: genes associated with a disease
Resource: https://www.disgenet.org

Genes (432):
NUP88, NR1H4, IFNL3, ADCY5, SLC17A5, APC, EDNRA, FAP, HSPA5, MACROH2A1, MMP14, MIR7-3HG, PLAU, PTH, EDN1, KLK1, AFP, CCL4L2, CCL4L1, CASP1, BPI, GRIN2A, MAT1A, MAT2A, GPNMB,
BMP3, BMPER, APEX1, KRAS, SPRY1, ACTB, CD14, HIC1, TFPI, GOLM1, MIR122, SPRY2, LEPR, CDKN2C, CYP2C19, BCL9, CAT, FBN2, SLC26A3, FECH, MMP1, MIR219A1, GGPS1, GRIN2B, FUT1,
MET, SPHK1, CPEB4, GCG, ABCB4, SERPINF1, MT-CO2, IGF2, FLT1, TERC, F2, SERPINA13P, SULT1E1, IFNA2, ABCB5, MIR146A, CALR, MIR221, OSM, BCL2L12, RBM45, PIAS3, TPO, IFNA13, FAS,
CCN2, ADRB2, ERVW-4, ACE, DDAH1, MSH6, SH2D4A, FAH, GDF15, NOX4, FOXP3, DPP4, CCL4, MTHFR, VIM, ALOX5, HULC, GMNN, POTEF, IL2, HFE, EGF, BSG, ICAM1, DDX5,
FN1, TP73, CYP2E1, HYCC1, HAMP, NT5E, MPO, AKT1, TSC1, IL4, CXCL1, ADRA2A, PPP1R13L, CXCL10, TRIM63, AVP, PGF, BOC, IL6, HSPB3, F3, DDX53, PDSS2, MIR106B, MDM2,
NOTCH3, MMRN1, KRT8, COX8A, NGF, MCAM, SOCS7, FDX1, CDKN1A, DCLK1, JAG1, IFNA1, TFPI2, GLB1, SLC2A4, IL1B, GAPDH, DENND4A, CKS1B, DCN, CYP19A1, RXFP2, GPX1, ADH1B, MARCKS,
NOD2, ARRB2, PAEP, RB1, FMOD, HTR2A, ABCG2, EGFR, MAP2K7, AGTR1, CCNA1, MIR17HG, PROX1, CKS2, IL1RN, HMOX1, ITGB1, SERPINB3, GCA, AXIN1, RMC1, TLR4, DNMT3B, SOCS3, CSN3,
PPIG, CD244, HLA-A, ESR1, NPC2, NPR1, CDH13, STEAP3, KLF2, ADRA2C, MIR21, FBL, DGKB, APOA1, NOX1, HES6, THG1L, CSF3, IL17A, DENND2D, VASH1, APOH, ATP7B, GSTP1, PRF1,
MMP8, MLH1, CCND2, ADH1C, WIF1, AQP1, ABCB11, KRT19, DDR1, MACC1, SLC27A2, TLR2, PON1, MPV17, KLF6, ALB, LIG4, CYP2D6, HAVCR2, OPN1SW, GSTM1, VEGFA, PNPLA3, PCSK7, DEPDC5,
MMP3, PLB1, GH1, UGT1A7, NOTCH4, RNA28SN5, TAC1, PAPSS1, TGFB1, IFNG, MSTN, LHX2, TM6SF2, GLI2, YWHAZ, CYP2B6, CTNNB1, MIR22, CRH, EDNRB, SLC11A1, CKS1BP7, TSPAN8, DNA2, ARHGAP24,
CYP3A4, CXCL9, SMARCA2, NANOS3, NCOA6, HLA-DRB1, CDKN2B, ABCC4, MGMT, HMBS, GHR, PIK3CG, TBC1D9, AKR1A1, CDKN2A, GPAA1, BAGE, CAV1, PYCARD, MIR199B, RAC1, GPT, S100A9, PLA2G1B, ZEB1,
STAT1, SCAF1, DGUOK, ST6GAL1, ENO1, DLAT, PSMD10, LCN2, PLA2G2A, MSX2, SLC11A2, IRF3, ATP6AP2, MIR217, DNMT1, CYP1A2, CLNK, CDH1, DNAH8, TM7SF2, MBOAT7, AREG, ATD, AIM2, BW35,
SIRT1, APOE, CCL5, NANOS1, RNF7, CHRNA1, APOB, HSPG2, HPGDS, PHKG2, VIPR1, IL1R1, KLK10, TIMP1, PCNA, NOS3, PECAM1, TRMU, RBP4, COL3A1, IGF1, IGF1R, BMP7, GCK, FHL2,
DKK1, ZNF267, NAAA, HGF, IL10, TEAD1, PDGFB, PLA2G6, GBE1, ABCB6, RASSF1, MIR133A1, PIM2, THPO, HHIP, TERT, PDGFD, NR1D2, IGFBP1, ERBB2, CXCL8, DNMT3A, F7, ABCB1, SPINK1,
HLA-C, TP53, F5, ACHE, FGF19, FGFR2, HIF1A, ALDH2, TNF, SLC12A9, TGFA, HABP2, ABCC3, GNB3, SOD2, CSF1, COL1A2, CAVIN2, TWSG1, ADRB3, DMBT1, SLCO1B3, ITPA, CASR, STS,
THBS1, CXCR4, BCHE, BCL2, CXCL5, DKK3, REN, AGT, MMP7, MBL2, LYVE1, HK3, HP, GFER, COL1A1, HLA-DMA, MAS1, CSTB, GER, DGKE, CLU, ATM, GLS, TALDO1, NOSTRIN,
AURKB, HLA-DPB1, MCM2, FGF7, PTGS2, IDO1, ENAM, WDR35, TNFRSF11B, HNF4A, NOS1, IL18, GPX4, SNCA, SOCS1, STAT3, CCL2, CYP2A6, ABCD1, NGFR, ANGPT1, MMP9, SERPINA1, CNTNAP2, CCR5,
RBP1, CHI3L1, TGFBI, COPS5, PDIA3, VWF, PAG1
